Organism: Homo sapiens
Source: ChEA3 tissue library, innate immunity
Content: genes co-expressed with the factor in samples of this tissue

Co-expressed genes (300):
STAM2, CARF, SLC30A6, RP11-446E24.4, CAAP1, ELMOD2, NPAT, MFAP3, SLC39A9, COG3, SOCS4, TTC33, ACBD3, ARCN1, SLC71A1, UFM1, OPA1, GOPC, LIN54, ZDHHC21, TSLIG2, WDR44, TVP23B, C11orf58, BBS10,
UBA3, MMGT1, NSUN6, ZNF28, USP38, G2E3, ZNF24, PLEKHG7, COMMD2, CTDSPL2, PPP4R3B, AP1AR, MED31, ZBTB41, LEMD3, SPTLC1, ZDHHC20, ABHD13, RIF1, ZNF81, RIMOC1, SNURF, WDFY1, ZNF43, GTF2H1,
CTD-2331H12.8, CLXN, LMAN1, MIER3, POT1, MOK, DCUN1D1, LIG4, KIAA1586, PCMTD1, MANEA, ZNF548, KIF5B, TRIM17, SEC23A, TMOD3, TRAK2, RBM12B, KIFBP, WDCP, SPIN2B, SIKE1, ELP3, C2orf69, ZBTB34,
CPSF2, CDKN2AIP, FAM76B, CDC5L, PIK3R1, DCP2, TMED7, ZNF624, TCEA1, DIS3, YME1L1, LRRC58, DNAJB14, BCRP2, FAF2, LDLRAD3, AGPAT5, SHLD3, TRPM7, ARL13B, URI1, OBI1, TXNDC9, ZNF708, XIAP,
UBA6, FUNDC2P2, ZNF737, PLEKHA3, RP11-745A24.1, ZNF92, GABPA, FBXL3, TAF1B, RAB14, TBC1D23, CNTNAP5, LNX2, PDHX, TRNT1, FOXN2, ATF2, ELP4, ZNF254, HNRNPK, GOLPH3, SHOC2, RAB11A, SLC1A3, FIGNL1,
CEBPZ, RP11-1021N1.1, FANCD2P2, ZBTB49, CLOCK, HSPA13, OXR1, MYO9A, CGGBP1, MTCO1P15, USP28, MTMR6, PEX13, RPP14, SLC35F5, CHMP2B, POU6F1, RAB18, LMBRD2, LRRC37A17P, MED13, STAM, PIK3CA, CUL5, RNASEL,
ATL3, RAB8B, GARIN5A, SCYL2, LATS1, TRMT61B, SEC22C, ZNF35, HEATR3, RNF139, MTBP, SIGLEC11, RPL7P21, BOLA2B, ADAM9, RNF169, CHM, POGLUT3, SPDYE18, GTF3C3, AC010150.1, MBIP, ZNF831, ARL6IP1, NPB,
TTI1, PPP2R1B, TNKS2, MICU3, CCN6, ZXDA, SRP54, RP11-1036F1.1, SLK, TAF2, PPP6R3, GNE, MED29, CARNMT1, RIMKLBP1, RP11-181C21.4, GTF2A1, SNX13, CMPK1, MESD, RP11-805L22.2, IGHJ3P, PMS2P11, TMEM64, POLK,
FAM185A, NUDT12, NT5C1B, RP11-1299A16.1, ZNF543, TUBB8P1, NUP58, TRBJ2-6, SLC35A5, AC000041.10, RAB6C-AS1, RP4-758J24.4, TRBVA, GNB4, AREL1, RP11-347H15.3, NTNG1, FRS2, GNAT3, PTP4A1P3, RP11-98L12.2, RP11-655M14.14, AC091813.2, BUB1P1, MYCLP2,
GS1-388B5.6, PHB1P15, PTBP3, RFPL2, RFPL4AP6, ASIC5, AL008723.1, RP11-627D16.2, OR7E21P, TP53TG3GP, PRY, PRY2, ADAM18, HPGD, AP1G1, AC078899.1, RP11-241F15.3, RADIL, TMA16, POLR3F, CES1P2, RP11-321E2.2, RP11-626K17.2, PPP1R12A, IGHV2-70,
RP11-1378G18.1, ZNF491, DYNLL1P4, AC007919.18, POLR2B, IGKV2-29, PARP11, MSANTD4, RAP1AP, CRIPT, ABCC11, SETP22, AC004022.7, SACM1L, RP11-730B22.1, CWC15, RP11-111A24.1, ABHD17AP7, RP11-373F14.2, TRIM60P9Y, ATP5MC1P3, TRMT1L, PRAMEF11, AC027124.3, RP11-183E24.1,
EMSY, PCYOX1, STARD6, AC087651.1, RP4-710L4.2, EPM2A, RP11-726G23.11, RP11-483E23.10, TUBB1P2, RP5-1014O16.9, RP11-97I14.1, RP11-265D19.8, RP11-472F19.1, DEFA7P, PHF20L1, CLUHP2, TP53TG3HP, COX6CP5, DEFB106A, DCTN4, RP11-163I18.2, DAZ3, CTD-2151A2.3, RP11-363G10.3, FAM114A2

Transcription factor: ZBTB6 (zinc finger and BTB domain containing 6)
